Pathway: superpathway of cholesterol biosynthesis
Species: Mus musculus
Database: MouseCyc, ConsensusPathDB

Genes (25):
Acat1, Acat2, Cyp51, Dhcr24, Dhcr7, Ebp, Fdft1, Fdps, Ggps1, Hmgcr, Hmgcs1, Hmgcs2, Hsd17b7, Idi1, Idi2, Lss, Msmo1, Mvd, Mvk, Nsdhl, Nudt12, Pmvk, Sc5d, Sqle, Tm7sf2
